Organism: Caenorhabditis elegans
Source: Alliance of Genome Resources disease annotations
Evidence codes: IEA electronic annotation

Associated genes (1):
- famk-1 (Extracellular serine/threonine protein kinase CeFam20): implicated via orthology, IEA based on FAM20A (Hsa)

Disease: amelogenesis imperfecta type 1G
An amelogenesis imperfecta that has material basis in homozygous or compound heterozygous mutation in the FAM20A gene on chromosome 17q24.
Identifier: DOID:0110066
Synonyms: absent enamel, nephrocalcinosis and apparently normal calcium metabolism; AI1G; AIGFS; amelogenesis imperfecta and gingival fibromatosis syndrome; amelogenesis imperfecta, hypoplastic, with nephrocalcinosis; amelogenesis imperfecta-nephrocalcinosis
Parent terms: is a autosomal recessive disease; is a nephrocalcinosis; is a amelogenesis imperfecta
